Organism: Homo sapiens
Source: ChEA3, ARCHS4 co-expression library
Content: the 300 genes whose expression follows the factor's most closely across public RNA-seq samples

Co-expressed genes (300):
HOXB6, CT45A2, HOXB8, HOXB5, HOXB3, MAGEA3, CT45A3, UQCRQ, TMEM139, MAGEA2, LGALS1, HOXB9, EIF5AL1, MRPL36, HOXA5, NDUFC2, HOXC10, HOXC6, PHLDA2, HOXB4, CT45A5, POLR2L, WFDC9, GADD45GIP1, DEFB129,
SIX3, TXN, PDCD5, CSAG1, UQCRH, CRISP1, S100A13, CEP55, UACA, CYB5B, FOXD1, CAV1, FGF23, HOXA3, EDDM3B, P3H4, PROCR, KDELR3, NQO1, RHOC, PITX1, ELSPBP1, BACE2, KCNJ3, EIF5B,
HOXC11, NAA10, DEFB126, POMP, UGT1A8, ELOC, ITPRIPL2, TFAP2A, NME2, MALL, PHB1, PA2G4, TMEM54, EBNA1BP2, S100A10, NOL7, CD59, IRF2BPL, NEUROD2, ADAM7, HOXA7, PATE1, MAFF, EIF5A, TRIP13,
WNT16, MAGEA12, IQSEC1, PAX2, MRPS24, ELOB, TDRD12, SPINT4, MAGEB2, SHOX, MISP, FHL2, PTK2B, MEA1, GPX8, DEFB110, GNG12, S100A16, SCGB1D4, RPL26L1, HOXC4, SYAP1, DOCK2, TIMM50, MRPS23,
RPS6KA6, BOLA3, CALU, COX20, UQCR11, ARHGAP30, POPDC3, GNB1L, HOXC9, KCNAB2, SMIM22, ATAD3C, FOXF1, SNRPD2, HOXD8, PLCD3, UBE2L3, CWC15, SMAGP, TRMT112, RO60, RWDD1, CAV2, MYO1C, RPL31P11,
ZNHIT1, MZT2B, PPP1R14B, COX5B, PPDPF, BCL2L13, FAM114A1, LCN8, IKBIP, MRPL57, CSAG3, RPL12P38, LRRC69, DEFB106B, ZBTB45P1, MRGBP, SLC39A4, SHCBP1, PATE3, TIMP1, GMFB, GRK2, ANXA2, GDE1, SCIN,
PSMD8, DUXAP8, HOXA11, WIPF1, PRC1, GRIN2D, HOXA10, RASGRP2, CBX3, RPL12P33, ZCRB1, DUXAP9, PPIA, GAR1, TRIOBP, ATP5F1EP2, OCEL1, KCNJ2, MRPL52, TMOD3, CSNK2B, SAPCD2, PDCD6, HOXB2, DDX17,
TIMM17A, UQCR10, EIF2S2, MAGEA6, ADIRF, CENPW, ACTN4, RPL21P131, KLF13, SLIRP, RASSF2, PASD1, NDUFB2, COX7B, MRPL51, LY6K, USF1, RPL31P59, ATP5MK, AKAP12, LCP1, PARVA, FMNL1, SEC62, REXO2,
MRPL17, LCMT2, PFDN2, PRKAR2A, KRTAP2-3, PCDHB1, NME1, ARAP1, SNN, PPFIBP1, SPR, AKNA, CDX1, ITGB2, TTC1, ATP5PF, FOXL1, LARP6, CCT6A, UQCC2, MRPS17, CNNM2, MARVELD3, HOXA4, CTSS,
RCN1, BMP4, CISD3, PCLAF, TRIM16L, NCF2, MYL6, NDUFB10, RAC1, RANBP1, PLPP2, ARHGAP45, PPIC, PKN3, CORO1A, SCGB1D2, SEMA4D, EME1, GNPNAT1, ZC3H15, LCN12, LIPH, HCK, TK1, CCDC137,
MCL1, RPSAP48, GNA11, LRRC59, NDUFA2, COX17, CCND1, UBE2S, EDDM3A, SNF8, SPATS2L, PPARG, SEC61G, POLR2J, NTSR1, EPS8, TXNIP, FERMT1, STAT5B, FGR, HRCT1, DOCK8, CCDC68, CIB1, HYPK,
LAPTM5, SUN2, COA8, PDAP1, SPI1, SF3B4, AP2S1, LCP2, RAI14, TWF1, S100A3, WAS, PARVG, EDF1, GDPGP1, BRIX1, BRI3BP, MRPL24, SNRPN, GLT1D1, ARRB2, KITLG, JMJD8, ZBTB45P2, NNMT

Transcription factor: HOXB7 (homeobox B7)
